oligodactyly (hands)
Homo sapiens, Harmonizome dataset HPO Gene-Disease Associations

A developmental defect resulting in the presence of fewer than the normal number of fingers. (Human Phenotype Ontology, HP_0001180)

Link: http://compbio.charite.de/hpoweb/showterm?id=HP:0001180
Set type: phenotype
Association: gene-phenotype associations by mapping disease genes to disease phenotypes
Measurement: association by data aggregation

Genes (8):
CHD7, ESCO2, NIPBL, PORCN, SEMA3E, SMOC1, WNT10B, WNT7A
